Organism: Homo sapiens
Source: Rat Genome Database disease ontology annotations
Evidence codes: EXP inferred from experiment; IAGP association of genotype and phenotype; ISS sequence or structural similarity

Genes annotated directly (1):
- SH3TC2 (SH3 domain and tetratricopeptide repeats 2): EXP from CTD; IAGP from ClinVar; IAGP from OMIM; 15 more

Disease: Charcot-Marie-Tooth disease type 4C
A Charcot-Marie-Tooth disease type 4 that has material basis in homozygous or compound heterozygous mutation in the SH3TC2 gene.
Identifier: DOID:0110183
Synonyms: Charcot-Marie-Tooth disease, demyelinating, autosomal recessive, type 4C; Charcot-Marie-Tooth disease, demyelinating, type 4C; Charcot-Marie-Tooth Neuropathy, type 4C; CMT 4C; CMT4C
Parent terms: is a Charcot-Marie-Tooth disease type 4; is a autosomal recessive disease
